# medial dorsal thalamic nucleus

Organism: Mus musculus
Source: Alliance of Genome Resources curated wild-type expression
Aspect: anatomical structure

Genes expressed here (24):
- Elmo2 (engulfment and cell motility 2): (TS28, RNA in situ) PMID:31521773
- Rorb (RAR-related orphan receptor beta): (TS27, RNA in situ) PMID:12966220; (TS28, RNA in situ) PMID:14966198
- Negr1 (neuronal growth regulator 1): (TS28, RNA in situ) PMID:34599206
- Nos1 (nitric oxide synthase 1, neuronal): (TS27, immunohistochemistry) PMID:22262671
- Lsamp (limbic system-associated membrane protein): (TS28, knock-in reporter) PMID:24633737; (TS28, RNA in situ) PMID:24633737; 1 more
- Lingo1 (leucine rich repeat and Ig domain containing 1): (TS27, immunohistochemistry) PMID:18186492; (TS28, immunohistochemistry) PMID:18186492
- Adam11 (a disintegrin and metallopeptidase domain 11): (TS28, RNA in situ) PMID:12088751
- Prkcd (protein kinase C, delta): (TS28, RNA in situ) PMID:1477958
- Ntm (neurotrimin): (TS28, RNA in situ) PMID:34599206
- Elmo1 (engulfment and cell motility 1): (TS28, RNA in situ) PMID:31521773
- Fam124b (family with sequence similarity 124, member B): (TS28, immunohistochemistry) PMID:23285124
- Rgmb (repulsive guidance molecule family member B): (TS28, RNA in situ) PMID:15053976
- Ostf1 (osteoclast stimulating factor 1): (TS28, knock-in reporter) PMID:28936620
- Rgma (repulsive guidance molecule family member A): (TS28, RNA in situ) PMID:15053976
- Rora (RAR-related orphan receptor alpha): (TS28, RNA in situ) PMID:9220474; (TS28, RNA in situ) PMID:12966220; 3 more
- Sobp (sine oculis binding protein): (TS28, RNA in situ) PMID:21035105
- Spock3 (sparc/osteonectin, cwcv and kazal-like domains proteoglycan 3): (TS28, RNA in situ) PMID:25138526
- Sv2a (synaptic vesicle glycoprotein 2a): (TS28, immunohistochemistry) PMID:23937191; (TS27, immunohistochemistry) PMID:23937191
- Tuba8 (tubulin, alpha 8): (TS27, RNA in situ) PMID:19896110; (TS28, RNA in situ) PMID:19896110
- Cntn5 (contactin 5): (TS28, immunohistochemistry) PMID:28346043; (TS28, RNA in situ) PMID:28346043
- Plagl1 (pleiomorphic adenoma gene-like 1): (TS28, RNA in situ) PMID:11578877
- Prmt8 (protein arginine N-methyltransferase 8): (TS28, RNA in situ) PMID:17512914
- Fstl1 (follistatin-like 1): (TS28, RNA in situ) PMID:19595790
- Wif1 (Wnt inhibitory factor 1): (TS28, RNA in situ) PMID:18586116

Identifier: EMAPA:35544
Parent terms: is a thalamic nucleus; part of medial thalamic group
